Gene set: BFSP2
Species: Homo sapiens
Database: Harmonizome dataset Pathway Commons Protein-Protein Interactions
Description: beaded filament structural protein 2, phakinin. More than 99% of the vertebrate ocular lens is comprised of terminally differentiated lens fiber cells. Two lens-specific intermediate filament-like proteins, the protein product of this gene (phakinin), and filensin, are expressed only after fiber cell differentiation has begun. Both proteins are found in a structurally unique cytoskeletal element that is referred to as the beaded filament (BF). Mutations in this gene have been associated with juvenile-onset, progressive cataracts and Dowling-Meara epidermolysis bullosa simplex. [provided by RefSeq, Jun 2009] (NCBI Entrez Gene Database, 8419)
Link: http://www.ncbi.nlm.nih.gov/gene/8419
Set type: interacting protein
Association: protein-protein associations from low-throughput or high-throughput protein-protein interaction data
Measurement: association by data aggregation

Genes (1):
BFSP1
